Organism: Candida tropicalis MYA-3404
Source: Gene Ontology annotations
Aspect: molecular function
Evidence codes: IEA electronic annotation

Genes annotated directly (2):
- CTRG_02089 (ubiquitin-specific protease): enables, IEA
- CTRG_05642 (uncharacterized protein): enables, IEA

GO term: histone H2B deubiquitinase activity
A histone deubiquitinase that cleaves ubiquitin from a histone H2B protein to which it is conjugated.
Identifier: GO:0140936
Parent terms: is a histone deubiquitinase activity
Child terms with annotated genes: histone H2B conserved C-terminal lysine deubiquitinase activity (1)
